M15.63
Homo sapiens, BloodGen3 blood transcription modules

Module aggregate: A26
Method: co-expression across 16 blood transcriptome conditions

Genes (22):
BHLHE40, CAT, CDK5RAP3, ECH1, GAPT, GLG1, INTS6, ITGB1, LEPROT, LOC401115, MPPE1, POLR3GL, PSMB7, PSMC1, PSME2, SERTAD2, SLC25A28, STAT6, TANK, XBP1, YBEY, YY1
